GO term: transketolase activity
Species: Xenopus laevis
Database: Gene Ontology annotations
Description: Catalysis of the reversible transfer of a 2-carbon ketol group (CH2OH-CO-) from a ketose phosphate donor to an aldose phosphate acceptor.
Identifier: GO:0004802
Parent terms: is a transketolase or transaldolase activity
Aspect: molecular function
Evidence codes: IEA electronic annotation

Genes annotated directly (3):
- tkt.L (transketolase L homeolog): enables, IEA
- tkt.S (transketolase S homeolog): enables, IEA
- tktl2.L (transketolase-like 2 L homeolog): enables, IEA
